# Adult Neuronal Ceroid Lipofuscinosis

Organism: Homo sapiens
Source: DisGeNET, curated associations
Class: Disease or Syndrome

Associated genes (4):
- CLN6 (CLN6 transmembrane ER protein): score 0.83; CTD, GENOMICS_ENGLAND, ORPHANET, UNIPROT; 5 papers
- TPP1 (tripeptidyl peptidase 1): score 0.50; CTD; 2 papers
- CLN3 (CLN3 lysosomal/endosomal transmembrane protein, battenin): score 0.50; CTD; 0 papers
- ATP13A2 (ATPase cation transporting 13A2): score 0.31; CTD; 2 papers

UMLS: C0022797
